Gene list: regulation of autophagosome assembly (GO:2000785)
Species: Caenorhabditis elegans
Database: WormEnrichr library GO Biological Process 2018
Set type: genes annotated to a Gene Ontology biological process

Genes (16):
daf-2, unc-26, epg-2, daf-15, nprl-2, epg-5, ragc-1, atg-7, rsks-1, lgg-1, nprl-3, inpp-1, epg-3, tbc-12, rbg-1, epg-4
